Set: PDGFRB
Species: Homo sapiens
Database: Harmonizome dataset Hub Proteins Protein-Protein Interactions
Description: platelet-derived growth factor receptor, beta polypeptide. This gene encodes a cell surface tyrosine kinase receptor for members of the platelet-derived growth factor family. These growth factors are mitogens for cells of mesenchymal origin. The identity of the growth factor bound to a receptor monomer determines whether the functional receptor is a homodimer or a heterodimer, composed of both platelet-derived growth factor receptor alpha and beta polypeptides. This gene is flanked on chromosome 5 by the genes for granulocyte-macrophage colony-stimulating factor and macrophage-colony stimulating factor receptor; all three genes may be implicated in the 5-q syndrome. A translocation between chromosomes 5 and 12, that fuses this gene to that of the translocation, ETV6, leukemia gene, results in chronic myeloproliferative disorder with eosinophilia. [provided by RefSeq, Jul 2008] (NCBI Entrez Gene Database, 5159)
Link: http://www.ncbi.nlm.nih.gov/gene/5159
Set type: hub protein
Association: protein-hub protein associations from aggregated protein-protein interaction data
Measurement: association by data aggregation

Genes (130):
ABL1, ABL2, ARAF, ARHGEF15, BAG1, CAV1, CAV3, CBL, CEP152, COPA, COPB1, CRK, EGF, EGFR, EIF2AK2, EPHB1, ERRFI1, FGF1, FGF10, FGF11, FGF12, FGF13, FGF14, FGF16, FGF17,
FGF18, FGF19, FGF2, FGF20, FGF21, FGF22, FGF23, FGF3, FGF4, FGF5, FGF6, FGF7, FGF8, FGF9, FYN, GAB1, GRB10, GRB14, GRB2, GRB7, GRK2, HGF, HRAS, IGF1, INS,
INSR, IRS2, ITGB3, ITGB4, JAK1, JAK2, KIT, KLKB1, KRAS, KRTAP4-12, LAT, LYN, MUC1, NCK1, NCK2, NHERF1, NHERF2, NRAS, PDAP1, PDCD6IP, PDGFA, PDGFB, PDGFC, PDGFD, PDGFRA,
PDGFRB, PGF, PIK3C2B, PIK3CA, PIK3CB, PIK3CD, PIK3CG, PIK3R1, PIK3R2, PIK3R3, PIK3R5, PLAUR, PLCG1, PLCG2, PLEKHO2, PRDX2, PTEN, PTK2, PTPN1, PTPN11, PTPN2, PTPRJ, RAF1, RASA1, S1PR1,
SH3KBP1, SHB, SHC1, SHC2, SHC3, SHC4, SNX1, SNX2, SNX4, SOCS1, SOS1, SOS2, SRC, STAT1, STAT3, STAT5A, STAT5B, SYNGAP1, TGFA, TNK2, TYK2, UBC, VAV1, VAV2, VAV3,
VEGFA, VEGFB, VEGFC, VEGFD, YES1
